microRNA set: PIAS2
Species: Homo sapiens
Database: miEAA, NPInter mature

microRNAs (4):
- hsa-miR-5688
- hsa-miR-495-3p
- hsa-miR-140-3p
- hsa-miR-361-3p
